Organism: Rattus norvegicus
Source: Gene Ontology annotations
Aspect: biological process
Evidence codes: IEA electronic annotation; IMP mutant phenotype; ISO sequence orthology; ISS sequence or structural similarity

Genes annotated directly (4):
- Seh1l (SEH1-like nucleoporin): involved in, IEA; ISO
- Mios (meiosis regulator for oocyte development): involved in, IEA; ISO
- Birc5 (baculoviral IAP repeat-containing 5): involved in, ISS; ISO
- Akap6 (A-kinase anchoring protein 6): involved in, IMP (occurs in regular ventricular cardiac myocyte; has input cAMP-dependent protein kinase complex; occurs in contractile muscle fiber; occurs in regular ventricular cardiac myocyte; has input cAMP-dependent protein kinase complex) PMID:11179196

Genes annotated directly: acts upstream of or within, ISO (9):
Sgcd Fkbp4 Wdr72 Washc5 Snapin Dnmt3b Kif17 Wasl Ran

Genes annotated directly: involved in, ISO (5):
- Akap9 (A-kinase anchoring protein 9)
- Dlg1 (discs large MAGUK scaffold protein 1)
- Ezr (ezrin)
- Nacc2 (NACC family member 2)
- Smad7 (SMAD family member 7)

Further genes annotated to more specific terms (74):
Lmnb1, Neto2, C1ql3, Sacm1l, Nptx1, Snap47, Scrib, Vps35, Lmnb2, Ap3d1, Rab7a, Gphn, Ipo9, Fxr1, Camk2a, Slc1a1, Neto1, Klhl21, Rapsn, Mylk, Snap23, Adam22, Mzt1, Grin2a, Cep131,
Vwc2, Nrxn3, Erbb2, Nsg1, Cacng7, Cep72, Nptxr, Rab11a, C1ql2, Akirin2, Gpsm2, Vamp2, Clstn1, Cacng2, Cacng3, Vamp4, Ndc1, Erbb4, Stx4, Spag17, Lrrc7, Olfm2, Lrrc1, Rab8a, Efcc1,
Grip2, Dzip1, Snx27, Dlg4, Lhfpl4, Caly, Dlg3, Mapk10, Git1, Myo5b, Erbin, Dlg2, Nptx2, Lmna, Akap5, Nsg2, Grip1, Gnai1, Exoc4, Cnih3, Rcc2, Lgi1, Pcm1, Stx3

GO term: protein-containing complex localization
A localization process that acts on a protein complex; the complex is transported to, or maintained in, a specific location.
Identifier: GO:0031503
Synonyms: establishment and maintenance of protein complex localization; protein complex localisation
Parent terms: is a macromolecule localization
Child terms with annotated genes: proteasome localization (2); gamma-tubulin complex localization (2); chromosome passenger complex localization to spindle midzone (1); nuclear pore localization (6); chromosome passenger complex localization to kinetochore (1); neurotransmitter receptor transport (33); neurotransmitter receptor localization to postsynaptic specialization membrane (27); protein-containing complex localization to centriolar satellite (2); intramanchette transport (2)
